# hsa-miR-4763-5p

Organism: Homo sapiens
Source: Harmonizome dataset TargetScan Predicted Conserved microRNA Targets
Set type: microRNA
Association: target gene-microRNA associations predicted using conserved miRNA seed sequences
Measurement: association by computational motif search

Genes (221):
TTBK2, TSLIG3A, ZNF608, SV2A, UNC5CL, ABCA12, TNFAIP8L2-SCNM1, TCEAL5, CDH8, TXNRD1, PKP1, PLD2, LINGO2, NOL6, SCNM1, SYPL2, MICU1, SLC9A8, ZNF516, PYGO2, LINC02915, MLXIPL, PNMA5, CLCNKA, WNT4,
CTIF, ATXN7L3, CLCNKB, COXFA4L2, DAND5, BSN, TRABD2B, MMP24, ALPL, GGT7, EFNA3, KANK4, FLNB, ZKSCAN1, CACNB3, DHX35, NDRG4, SERPINF2, RAPGEF1, MED26, PDK4, FAM219A, PCBP4, KIF3B, LOXL4,
LRRFIP2, MAP6D1, EZH1, FAT2, MXD3, ECEL1, ITPA, SLC1A7, VGLL4, CHMP4B, PXN, EPHB3, GABBR2, HOXB3, ZNF592, RFX1, B4GALT7, ARL1, NSD3, EPHA8, POLR3H, AMIGO3, TIGIT, TEX261, HTRA3,
PSME3IP1, BBX, NFIB, WBP1L, CDX2, RUNDC3A, DIAPH1, SELENOT, VMAC, ZNF335, POU2F1, POC1A, UQCRQ, IRF1, KCNH4, HAO1, RASGRF1, CHST3, SEMA3B, STRN, MKRN1, RAB11FIP4, CPXM1, ZDHHC5, JOSD1,
ATXN10, VTI1A, EFNB3, NAV3, ACTN4, SNX29, DDX5, ORMDL1, SREBF2, CRY2, SLC25A4, NXN, RBFOX2, SIGMAR1, CBX2, CCDC88A, SELENOI, TNRC6B, KMT2C, SNN, OTUB1, RAPGEFL1, GRAMD1A, UBE2Q1, DPF2,
FOXQ1, CAMKV, PITPNM2, LIN28A, GADD45G, SMARCD2, KCNJ2, RETREG2, RGS6, LSM12, RNF111, RAVER2, NDEL1, DAGLA, HDGF, GPRIN1, VPS37D, NRGN, UBXN10, INO80D, RAPGEF3, FBXO41, PRRT1, ASIC1, FGFR2,
TM9SF4, SETDB1, SAMD4A, KIAA0232, PC, PIP4K2C, CADPS2, MTF1, ARL4C, SMYD4, ADCYAP1R1, LTBP1, UBE2I, ZBTB8B, KDM7A, PEG10, TINAGL1, CNST, RGS14, FMNL3, A1CF, TGOLN2, CPEB2, VPS25, ARC,
MEIS1, RXRB, KCNK3, TMEM248, TPRG1, XRRA1, ACAN, PLPPR2, DGKB, LDLRAD2, RNF44, GSG1L, PIK3R3, DACH1, SEMA6A, MAFK, CCNQ, LIMD1, HNRNPUL2, TMEM184A, EFNB1, WIZ, SZRD1, ZNF609, CTXN1,
SP1, PLA2G15, MAPK8IP3, GPR173, CUX1, SIPA1L3, DCUN1D4, NSMF, DCUN1D5, C3orf62, RAB11B, CYB5R5, ZBTB47, RUNX2, TGFB1, RUNX1, TK2, HIC2, SUSD6, SDC3, PITPNM3

Link: http://www.targetscan.org/cgi-bin/targetscan/vert_70/targetscan.cgi?mirg=hsa-miR-4763-5p
